Organism: Arabidopsis thaliana
Source: Plant Cistrome DAP-seq (O'Malley et al. 2016) (part 3 of 3)
Assay: DAP-seq on PCR-amplified, unmethylated leaf genomic DNA
Peaks: 22666
Target rule: peak summit from 1,000 bp upstream to 200 bp downstream of the gene start

Genes with a peak near their start, continued:
AT5G44680, AT5G44690, AT5G44705, AT5G44710, AT5G44770, AT5G44830, AT5G44840, AT5G44850, AT5G44860, AT5G44940, AT5G45170, AT5G45220, AT5G45320, AT5G45350, AT5G45428, AT5G45430, AT5G45440, AT5G45640, AT5G45650, AT5G45660, AT5G45690, AT5G45700, AT5G45740, AT5G45745, AT5G45950,
AT5G45960, AT5G45990, AT5G46000, AT5G46010, AT5G46020, AT5G46025, AT5G46040, AT5G46060, AT5G46070, AT5G46115, AT5G46150, AT5G46170, AT5G46260, AT5G46295, AT5G46530, AT5G46550, AT5G46560, AT5G46600, AT5G46660, AT5G46680, AT5G46770, AT5G46780, AT5G46850, AT5G46871, AT5G46900,
AT5G46930, AT5G46950, AT5G46960, AT5G46990, AT5G47160, AT5G47170, AT5G47310, AT5G47330, AT5G47350, AT5G47390, AT5G47440, AT5G47460, AT5G47480, AT5G47550, AT5G47590, AT5G47610, AT5G47900, AT5G47930, AT5G48140, AT5G48175, AT5G48270, AT5G48340, AT5G48385, AT5G48412, AT5G48430,
AT5G48460, AT5G48465, AT5G48470, AT5G48490, AT5G48560, AT5G48590, AT5G48760, AT5G48790, AT5G48970, AT5G48980, AT5G49040, AT5G49050, AT5G49120, AT5G49130, AT5G49152, AT5G49215, AT5G49320, AT5G49440, AT5G49448, AT5G49470, AT5G49525, AT5G49530, AT5G49560, AT5G49600, AT5G49610,
AT5G49640, AT5G49665, AT5G49690, AT5G49700, AT5G49710, AT5G49780, AT5G49840, AT5G49860, AT5G49870, AT5G49920, AT5G49960, AT5G50010, AT5G50011, AT5G50012, AT5G50050, AT5G50060, AT5G50115, AT5G50130, AT5G50270, AT5G50310, AT5G50340, AT5G50345, AT5G50360, AT5G50361, AT5G50450,
AT5G50460, AT5G50500, AT5G50801, AT5G50880, AT5G50930, AT5G50940, AT5G51030, AT5G51080, AT5G51105, AT5G51180, AT5G51250, AT5G51340, AT5G51380, AT5G51390, AT5G51410, AT5G51570, AT5G51590, AT5G51650, AT5G51680, AT5G51730, AT5G51780, AT5G51795, AT5G51845, AT5G51880, AT5G51910,
AT5G51970, AT5G52020, AT5G52030, AT5G52050, AT5G52070, AT5G52090, AT5G52130, AT5G52140, AT5G52150, AT5G52160, AT5G52355, AT5G52410, AT5G52610, AT5G52710, AT5G52780, AT5G52815, AT5G52820, AT5G52840, AT5G52880, AT5G52890, AT5G52901, AT5G52940, AT5G52970, AT5G52975, AT5G52980,
AT5G53045, AT5G53110, AT5G53144, AT5G53150, AT5G53230, AT5G53380, AT5G53440, AT5G53486, AT5G53490, AT5G53500, AT5G53540, AT5G53570, AT5G53588, AT5G53590, AT5G53592, AT5G53610, AT5G53635, AT5G53710, AT5G53720, AT5G53750, AT5G53780, AT5G53790, AT5G53810, AT5G53830, AT5G53840,
AT5G53900, AT5G53905, AT5G53910, AT5G53920, AT5G53940, AT5G53960, AT5G54067, AT5G54095, AT5G54150, AT5G54170, AT5G54210, AT5G54220, AT5G54300, AT5G54360, AT5G54410, AT5G54420, AT5G54520, AT5G54540, AT5G54560, AT5G54569, AT5G54580, AT5G54585, AT5G54620, AT5G54790, AT5G54860,
AT5G54880, AT5G54990, AT5G55050, AT5G55100, AT5G55132, AT5G55140, AT5G55350, AT5G55370, AT5G55560, AT5G55565, AT5G55600, AT5G55640, AT5G55650, AT5G55660, AT5G55690, AT5G55750, AT5G55830, AT5G55855, AT5G55856, AT5G55893, AT5G55970, AT5G56040, AT5G56050, AT5G56075, AT5G56100,
AT5G56120, AT5G56200, AT5G56325, AT5G56369, AT5G56390, AT5G56400, AT5G56430, AT5G56480, AT5G56530, AT5G56560, AT5G56570, AT5G56690, AT5G56840, AT5G56850, AT5G56865, AT5G56975, AT5G57170, AT5G57181, AT5G57330, AT5G57345, AT5G57400, AT5G57500, AT5G57565, AT5G57625, AT5G57640,
AT5G57650, AT5G57655, AT5G57670, AT5G57730, AT5G57770, AT5G57815, AT5G57887, AT5G57970, AT5G58090, AT5G58100, AT5G58120, AT5G58330, AT5G58340, AT5G58375, AT5G58390, AT5G58510, AT5G58520, AT5G58530, AT5G58595, AT5G58620, AT5G58660, AT5G58720, AT5G58784, AT5G58787, AT5G58820,
AT5G58830, AT5G58930, AT5G58980, AT5G58990, AT5G59000, AT5G59100, AT5G59105, AT5G59130, AT5G59140, AT5G59330, AT5G59360, AT5G59385, AT5G59410, AT5G59650, AT5G59660, AT5G59700, AT5G59830, AT5G59940, AT5G59950, AT5G59960, AT5G60060, AT5G60142, AT5G60260, AT5G60270, AT5G60370,
AT5G60390, AT5G60400, AT5G60460, AT5G60470, AT5G60580, AT5G60650, AT5G60680, AT5G60760, AT5G61170, AT5G61228, AT5G61240, AT5G61260, AT5G61280, AT5G61290, AT5G61345, AT5G61350, AT5G61445, AT5G61470, AT5G61510, AT5G61540, AT5G61550, AT5G61590, AT5G61620, AT5G61660, AT5G61670,
AT5G61830, AT5G61910, AT5G61920, AT5G61950, AT5G61970, AT5G61990, AT5G62060, AT5G62110, AT5G62260, AT5G62280, AT5G62290, AT5G62300, AT5G62340, AT5G62360, AT5G62420, AT5G62440, AT5G62460, AT5G62570, AT5G62576, AT5G62627, AT5G62650, AT5G62660, AT5G62750, AT5G62760, AT5G62770,
AT5G62800, AT5G62830, AT5G62960, AT5G63040, AT5G63070, AT5G63080, AT5G63170, AT5G63190, AT5G63220, AT5G63250, AT5G63260, AT5G63480, AT5G63490, AT5G63500, AT5G63520, AT5G63740, AT5G63940, AT5G64110, AT5G64180, AT5G64190, AT5G64250, AT5G64270, AT5G64395, AT5G64400, AT5G64460,
AT5G64590, AT5G64600, AT5G64730, AT5G64820, AT5G64870, AT5G64880, AT5G65030, AT5G65040, AT5G65120, AT5G65166, AT5G65205, AT5G65207, AT5G65250, AT5G65320, AT5G65360, AT5G65370, AT5G65480, AT5G65533, AT5G65535, AT5G65540, AT5G65570, AT5G65580, AT5G65620, AT5G65660, AT5G65880,
AT5G65900, AT5G65910, AT5G66050, AT5G66053, AT5G66330, AT5G66370, AT5G66430, AT5G66440, AT5G66500, AT5G66520, AT5G66530, AT5G66535, AT5G66550, AT5G66590, AT5G66600, AT5G66607, AT5G66650, AT5G66710, AT5G66740, AT5G66860, AT5G66890, AT5G66940, AT5G67050, AT5G67170, AT5G67390,
AT5G67430, AT5G67488, AT5G67510, AT5G67610, AT5G67620, ATA20, ATB' ALPHA, ATB' BETA, ATB' GAMMA, ATCAD4, AtCaN2, ATCHX7, ATCRT1, ATERDJ2A, ATG12A, ATG13, ATG2, ATG8B, ATG8D, ATG8E, ATG8F, ATGA2OX1, ATGA2OX3, ATHB-15, ATHM3,
ATI2, AtIPCS1, ATK1, ATK2, ATK4, AtkdsA1, ATKDSA2, ATL15, ATL2, ATL4H, ATL6, ATL9, ATM2, ATMAK3, ATMAP65-6, ATMDAR2, ATMND1, ATMYC1, ATPC1, ATPD, ATPI4K ALPHA, ATPK7, ATPMEPCRB, ATPMEPCRC, ATPMEPCRD,
AtPOT1a, ATRER1C1, ATS2, ATSAC1, ATSBT5.2, ATSIK, ATSPS4F, ATSYTF, ATTPS6, ATTRX4, ATXRCC1, AUF2, AUG5, AUG6, AUG7, AVA-P1, AVA-P2, AVP1, AXR1, AXR3, AXR4, B ALPHA, B70, B73, BAM1,
BAM2, BAM4, BAM5, BARS1, BAS, BASS2, BAT5, BBC1, BBD1, BBX14, BBX17, BBX18, BBX19, BBX21, BBX26, BBX27, BBX28, BBX29, BBX32, BCA4, BCA5, BCA6, BCAT-1, BCB, BCCP2,
BEE2, BEH1, BEH4, BES1, BETA-TIP, BETAG4, BGAL10, BGAL15, BGAL4, BGAL7, BGAL8, BGAL9, BGLU12, BGLU14, BGLU16, BGLU17, BGLU21, BGLU22, BGLU27, BGLU31, BGLU32, BGLU36, BGLU4, BGLU41, BGLU45,
BGLU8, BHLH101, BHLH32, bHLH38, BI1, BIN4, BIP3, BIR1, BKI1, BLH4, BLH6, BLH7, BLOS1, BMY3, BNQ2, BNQ3, BON1, BON3, BOP2, BPC7, BPG2, BPM4, BPM6, BRC1, BRCC36A,
BRD4, BRG3, BRL1, BRS1, BRX-LIKE3, BRXL4, BSK11, BSK2, BSK4, BSK5, BSK7, BSK9, BT2, BT4, BT5, BTF3, BTI2, BTS, BUB3.1, BUB3.2, BXL1, BXL3, bZIP, bZIP1, BZIP28,
bZIP3, BZIP34, bZIP4, bZIP44, BZIP49, bZIP7, bZIP70, c-NAD-MDH1, C/VIF1, CA1, CAB1, CAB2, CAB3, CAD1, CAD9, CAF1, CAK4, CAM3, CAM4, CAM9, CAMBP25, CAO, CASP, CASP5, CAT1,
CAT2, CAT3, CAT5, CB5-D, CB5-E, CBF1, CBF2, CBF4, CBL9, CBP20, CBP60G, CBSX5, CCA1, CCC1, CcdA, CCL, CCOAMT, CCP1, CCR1, CCR4, CCS52A2, CCT, CDA1, CDC20.2, CDC27a,
CDG1, CDKB1;2, CDKE;1, CDPK19, CDS5, CDT1A, CEG, CEL5, CEN2, CEP1, CEP2, CEP3, CER7, CESA1, CESA2, CEV1, CGA1, CHAL, CHI, CHL, CHLI2, CHR11, CHR17, CHR23, CHR5,
CHUP1, CHX15, CHX17, CHX18, CHX21, CHX9, CIA2, cICDH, CID10, CID11, CID12, CID3, CID6, CID7, CID8, CID9, CIL, CINV2, CIP4, CIP8, CIPK1, CIPK13, CIPK16, CIPK17, CIPK20,
CIPK21, CIPK22, CIPK9, CJD1, CK1, CKB2, CKI1, CKL13, ckl4, CKS, CKS2, CKX2, CKX6, CLC-A, CLC-E, CLC-F, CLE1, CLE10, CLE11, CLE16, CLE2, CLE20, CLE21, CLE26, CLE3,
CLE40, CLE42, CLE6, CLE7, CLE8, CLH1, CLO4, CLPP3, CLPX, CLS, CLV2, CLV3, CM3, CML30, CML38, CML41, CML42, CML43, CNGC14, CNX2, COBL7, COG0212, COI1, COPT2, COPT3,
COPT4, COR27, COR47, COW1, COX15, COX6B, CP1, CP12-2, CP29, CPA, CPD, CPFTSY, CPK13, CPK14, CPK16, CPK23, CPK27, CPK29, CPK31, CPK4, CPK6, CPK9, CPN20, CPN60A, Cpn60beta2,
CPR1, CPSF100, CPSF160, CPUORF47, CRB, CRC, CRCK2, CRF11, CRK, CRK10, CRK13, CRK2, CRK34, CRK42, CRL2, CRLK1, CRLK2, CRP4, CRR1, CRR22, CRR3, CRR4, CRR7, CRS1, CRU2,
CRU3, CRY1, CRY2, CSI1, CSLA03, CSLA07, CSLA14, CSLB02, CSLB03, CSLB04, CSLB06, CSLC12, CSLD4, CSLE1, CSLG1, CSLG3, CSN5B, CSP3, CSR1, CSTF77, CSY1, CSY2, CSY5, CTF2B, CUC1,
CUC2, CUC3, CUL2, CW14, CWINV2, cwINV4, cwINV6, CXE13, CXE17, CXE20, CXIP2, CYC3B, CYCA3;4, CYCB1;3, CYCD3;2, CYCD4;2, CYCJ18, CYCP4;1, CYCP4;3, CYCT1;3, CYN, CYP38, CYP702A1, CYP704B1, CYP705A24,
CYP705A32, CYP706A1, CYP706A5, CYP706A7, CYP707A1, CYP707A2, CYP709B3, CYP71, CYP710A4, CYP716A1, CYP718, CYP71A13, CYP71A23, CYP71A25, CYP71B11, CYP71B12, CYP71B13, CYP71B14, CYP71B16, CYP71B17, CYP71B2, CYP71B20, CYP71B21, CYP71B22, CYP71B3,
CYP71B36, CYP71B38, CYP71B5, CYP724A1, CYP72A14, CYP72A8, CYP72C1, CYP76C4, CYP76C5, CYP76C6, CYP76C7, CYP77A4, CYP77A5P, CYP78A6, CYP78A8, CYP79A2, CYP79C1, CYP79F1, CYP79F2, CYP81D11, CYP81D6, CYP81F4, CYP81K2, CYP82C2, CYP83B1,
CYP84A4, CYP86A1, CYP86B1, CYP89A6, CYP90D1, CYP94B3, CYP94D2, CYP96A10, CYP96A12, CYP96A5, CYP96A8, CYP98A3, CYSD1, CYSD2, CYTC6A, CZF1, D27, D6PKL2, DAD2, DAG1, DAR3, DAR7, DAU2, DAZ3, DCL1,
DCL4, DCP1, DCP5-L, DDF1, DECOY, DEG13, DEG2, DEG3, DEK1, DEL2, DER2.2, DES1, DET1, DFD, DGK1, DGK5, DGK7, DGL, DGR2, DHDPS2, DHNAT1, DHNAT2, DIN11, DIN2, DIN9,
DIP2, DIR6, DIS1, DIS2, DiT1, DiT2.2, DJ1A, DLAH, DML2, DND1, DNF, DOF2.4, DOF4.3, DOF4.7, DOG1, DOT3, DOT5, DPB, DPBF2, DPE1, DREB1A, DREB2A, DRIP1, DRIP2, DRP3A,
DRP3B, DRP4C, DRT100, DRT112, DSEL, DSK2, DSPTP1, DTX35, DVL21, DWF4, DXR, DYL1, E1 ALPHA, EARLI1, EB1a, EBF2, EC1.2, EC1.5, ECA3, ECA4, ECHIA, ECHID, ECI1, ECIP1, ECR1,
ECT2, ECT4, ECT5, ECT6, ECT8, ECT9, EDA12, EDA21, EDA24, EDA36, EDE1, EDM2, EDS1, EFE, EHD2, EID1, EIF2, EIF3G2, EIF4B2, eIFiso4G1, EIL1, EIR1, ELF3, ELI3-1, ELI3-2,
ELP2, EM1, EMB1030, emb1138, emb1211, emb1273, emb1417, EMB1687, emb1688, emb1796, EMB1865, EMB1895, EMB1923, emb1967, EMB2001, EMB2024, emb2204, EMB2219, emb2386, emb2394, emb2410, EMB25, EMB2743, emb2746, EMB2765,
EMB2768, EMB2775, EMB2785, EMB2795, EMB3108, EMB3111, EMB3114, EMB3131, EMB3137, EMB93, EMB976, ENDO5, ENODL6, EPR1, EPS1, ERD10, ERD14, ERD15, ERD2, ERD6, ERD7, ERDL6, ERF1-1, ERF1-3, ERF11,
ERF15, ERF38, ERF4, ERF6, ERF73, ERF8, ERL1, ESD4, ESE3, ESK1, ESL1, ESP1, ETFBETA, ETO1, ETR1, ETR2, EXGT-A3, EXL4, EXL5, EXLB1, EXO, EXO70A1, EXO70D1, EXO70D2, EXO70E1,
EXO70F1, EXO70G1, EXO70G2, EXO84B, EXPA11, EXPA16, EXPA17, EXPA2, EXPA21, EXPA23, EXPA24, EXPA5, EXPB3, EXT12, EXT13, EXT3, EXT4, F3H, F8H, FAD5, FAD6, FAD8, FAH1, FAR1, FAS2,
FBA4, FBA5, FBA6, FBA7, FBH3, FBP, FBS2, FDH, FDM5, FED A, FER, Fes1C, FHY1, FIB, FIB2, FIB4, FIM5, FIP2, FIP37, FIS2, FK, FKBP12, FKBP13, FLA10, FLA6,
FLA7, FLA9, FLD, FLN2, FLS2, FLS4, FLS5, FMA, FMO GS-OX1, FMO GS-OX2, FNR2, FOLB3, FOLK, FPA, FPF1, FPS1, FQR1, FRB1, FRO1, FRO4, FRO5, FRO6, FRS10, FSD1, FSD2,
FTRA2, FTSH11, FTSH12, FUR1, FUS12, FUS3, FUS6, FUS9, FUT11, FUT12, G-TMT, G1, G18E, G18F, G2484-1, G6PD1, GA20OX1, GA20OX2, GA20OX4, GA20OX5, GA2OX4, GA2OX8, GA3, GA3OX1, GA3OX2,
GA3OX3, GA3OX4, GAD4, GAD5, GAE6, GAI, GalAK, GALK, GAMMA CA3, GAMMA-VPE, GAPA, GAPA-2, GAPCP-1, GASA2, GASA4, GAT1_2.1, GATA1, GATA11, GATA14, GATA20, GATA27, GATA5, GATA7, GATA9, GATL3,
GAUT6, GAUT9, GBF1, GBF2, GCH, GCS1, GCT, GDH1, GDH2, GDH3, GDPD2, GDPD6, GDU1, GDU2, GDU3, GDU5, GER3, GEX2, GGH2, GGPS1, GGPS2, GGT1, GGT2, GGT4, GH3.9,
GH9B11, GH9B12, GH9B13, GH9B15, GH9B16, GH9B17, GH9B5, GH9B6, GHS1, GID1B, GID1C, GIF2, GILP, GIS, GIS2, GL2, GLB1, GLB3, GLC, GlcNAc1pUT1, GLDP1, GLK2, GLL22, GLP4, GLP5,
GLP7, GLP9, GLR2.4, GLR2.6, GLR2.9, GLR3.4, GLT1, GLTP3, GLU1, GLUR2, GLX2-1, GLY3, GLYI4, GLYR1, GMI1, GNL1, GolS10, GolS5, GolS6, GONST2, GONST4, GOS11, GPAT1, GPAT6, GPT,
GPX1, GPX3, GR-RBP2, GRF1, GRF2, GRF6, GRF7, GRIK1, GRP-3, GRXS13, GS2, GSH1, GSL05, GSL1, GSL8, GSR2, GSTF11, GSTF3, GSTF5, GSTF7, GSTL3, GSTU11, GSTU14, GSTU16, GSTU18,
GSTU27, GSTU28, GSTU6, GSTZ2, GT-1, GT13, GTG1, GulLO3, GulLO4, GUN1, GUS1, GUT15, GUT2, GXM3, GYRB3, HA1, HA3, HA4, HAB1, HAB2, HAC1, HAC2, HAF01, HAK5, HAM2,
HAM3, HAM4, HAT2, HAT22, HB-2, HB-3, HB1, HB16, HB18, HB21, HB22, HB30, HB31, HB32, HB34, HB52, HBP5, HBT, HCC2, HCEF1, HCF101, HCF153, HCF243, HDG3, HDG4,
HDG8, HDR, HDT4, HEMA2, HEMC, HEMG2, HEN4, HFR1, HGL1, HHP2, HHP4, HIK, HINT3, HIPL2, HIPP21, HIR1, HIR2, HIT3, HK2, HMA5, HMG1, HMGB2, HMGB3, HMGB6, HMGS,
HMT3, HOL2, HP6, HPY2, HR4, HSC70-1, HSD5, HSF4, HSFA2, HSFA6A, HSFA6B, HSFB2A, HSFB4, HSFC1, HSI2, HSL1, HSP1, HSP101, HSP17.4, HSP17.6II, HSP21, HSP70, HSP81-3, Hsp81.4, Hsp89.1,
HSPRO2, HTA13, HTA7, HTA8, HTB2, HTB9, HUB2, HVA22C, HVA22E, HVA22G, HVA22J, HVT1, HXK1, HYR1, I-2, IAA19, IAA29, IAA30, IAA5, IAA6, IAGLU, IAMT1, IAR1, IBR10, IBR3,
ICDH, ICL, ICR1, IDD11, IDD2, IDH-VI, IDN2, IGMT1, IGMT2, IGPD, IKU1, ILR3, IMD1, IMP4, IMPA-5, IMPA-7, IMPA-8, INO80, INT1, INT4, INV-E, IP5PII, iPGAM2, IPP1, IPP2,
IPT4, IQD10, IQD12, iqd15, iqd17, iqd2, IQD27, IQD28, IQD3, IRE, IRE1-1, IREG2, IRT1, IRT2, IVD, IWS2, J11, J8, JAL22, JAL33, JAL34, JAR1, JAZ1, JAZ11, JAZ4,
JAZ7, JMJ14, JMJD5, JMT, KAC2, KAN, KAPP, KCO6, KCS16, KCS2, KCS3, KCS5, KCS6, KCS8, KCS9, KELP, KICP-02, KINESIN-12B, KING1, KNAT1, KNAT4, KNAT6, KNATM, KNU, KOB1,
KPL, KRP2, KT1, KU70, KUF1, KUP3, La1, LAC2, LAC3, LAC5, LACS1, LACS3, LACS4, LACS6, LAF1, LAP1, LAP5, LARP1c, LARP6a, LARP6c, LAS, LAZ5, LBD11, LBD2, LBD21,
LBD27, LBD28, LBD31, LBD33, LBD37, LBD4, LBD40, LBD41, LBD5, LBD7, LBD8, LCR11, LCR17, LCR19, LCR2, LCR20, LCR21, LCR22, LCR23, LCR24, LCR26, LCR30, LCR31, LCR33, LCR35,
LCR37, LCR38, LCR41, LCR43, LCR44, LCR45, LCR46, LCR49, LCR52, LCR56, LCR59, LCR6, LCR60, LCR61, LCR69, LCR7, LCR73, LCR75, LCR8, LCR80, LCR81, LCR82, LDA, LDL1, LDL2,
LDL3, LEA, LEA14, LEA18, LecRK-I.9, LEP, LETM1, LEW3, LFY, LGT8, LHCA1, LHCA2, LHCA4, Lhca5, LHCB2.1, LHCB2.2, LHCB2.3, LHCB3, LHCB4.1, LHCB4.2, LHCB4.3, LHCB5, LHT2, LigB, LIL3:2,
LIN2, LINC1, LINC2, LINC3, LIP2, LLG3, LNG1, LNG2, LNO1, LOG1, LOG6, LOG7, LOG9, LOH2, LOJ, LOL1, LON2, LON3, LON4, LOS1, LOX2, LOX3, LOX5, LP1, LPLAT2,
LPPepsilon2, LpxA, LpxB, LpxC3, LQY1, LrgB, LRL1, LRL2, LRS1, LSH5, LSH9, LSM1A, LSM3B, LSM8, LSU1, LSU2, LSU3, LSU4, LTA2, LTL1, LTO1, LTP2, LTP5, LTP6, LUL4,
LUP5, LURP1, LYC, LYK3, LYM2, M10, M17, MAC3B, MAKR2, MAKR6, maMYB, MAP18, MAP1C, MAP2A, MAP3KA, MAP65-1, MAP65-4, MAP65-5, MAP70-1, MAP70-2, MAP70-5, MAPKKK13, MAPKKK14, MAPKKK15, MAPKKK16,
MAPKKK17, MAPKKK21, MAPKKK6, MAX2, MBD10, MBP1, MC1, MC7, MCM2, MCM4, MCT1, MCT2, MEB1, MED19A, MED32, MEE11, MEE12, MEE14, MEE27, MEE32, MEE34, MEE4, MEE47, MEE51, MEE53,
MEE56, MEE62, MEE66, MEF14, MEF21, MEF22, MEO, MES10, MES15, MES18, MES5, MES8, MES9, MET1, MGDC, MGL, MGT3, MGT5, MGT6, MHX, MIF1, MIF3, MIM, MINE1, MIOX2,
MIOX4, MIR156a, MIR156e, MIR156f, MIR159b, MIR159c, MIR160b, MIR160c, MIR161, MIR166c, MIR167d, MIR169a, MIR169d, MIR169e, MIR169g, MIR169h, MIR172b, MIR173, MIR319b, MIR390b, MIR391, MIR396b, MIR398a, MIR399f, MIR404,
MIR413, MIR416, MIR417, MIR418, MIR447a, MIR771, MIR773a, MIR774a, MIR822, MIR823, MIR832, MIR833a, MIR842, MIR844, MIR845a, MIR845b, MIR846, MIR848, MIR850, MIR851, MIR859, MIR861, MIR865, MIR868, MIR869,
MIRO3, MIZ1, MKK7, MKK9, MKP1, MKS1, ML1, ML4, ML5, MLH1, MLO1, MLO14, MLO8, MLP165, MLP168, MLP28, MLP31, MLP328, MLP329, MLP34, MLP43, MMD1, MMP, MMZ1, MNP,
MNS1, MO1, MORF3, MOS7, MOT1, MPK1, MPK14, MPK16, MPK17, MPK18, MPK19, MPK20, MPK4, MPK5, MPK6, MPK7, MPL1, MRD1, MRL7-L, MRU1, MS1, MS2, MSH4, MSI2, MSI3,
MSL9, MSR2, MSRA5, MSRB8, MSRB9, MT1A, MT1C, MT3, MTACP-1, mtACP2, MTHFR1, mtHsc70-1, mtLPD1, mtLPD2, MTM1, MTM2, MTPA1, MUB1, MUR1, MUTE, MYB0, MYB104, MYB105, MYB112, MYB116,
MYB117, MYB119, MYB14, MYB2, MYB20, MYB21, MYB22, MYB23, MYB24, MYB27, MYB28, MYB30, MYB3R-3, MYB3R-5, MYB4, MYB40, MYB41, MYB43, MYB48, MYB53, MYB57, MYB64, MYB65, MYB76, MYB78,
MYB79, MYB81, MYB87, MYB9, MYB93, MYB99, MYBL2, NAC006, NAC007, NAC010, NAC038, NAC044, NAC046, NAC048, NAC052, NAC057, NAC061, NAC063, NAC069, NAC088, NAC089, NAC090, NAC1, NAC102, NAC3,
NAC6, NADK1, NADK2, NADK3, NADP-ME2, NAGS2, NAI1, NAI2, NAKR2, NAM, NANA, NAP, NAP12, NAP1;1, NARA5, NAS1, NAS3, NAT12, NBR1, NCED2, NCED6, NCED9, NDB1, NdhL, NdhO,
NdhS, NDL1, NDL2, NDP1, NEK2, NF-YA10, NF-YA8, NF-YA9, NF-YB10, NF-YB3, NF-YB4, NF-YC1, NF-YC10, NF-YC11, NF-YC13, NF-YC4, NF-YC5, NF-YC7, NF-YC9, NFD2, NFS1, NFXL2, NGA3, NHL12, NHL3,
NHO1, NHX1, NHX3, NHX5, NIA2, NiaP, NIC1, NIC2, NIG, NIK3, NINJA, NIP1;2, NIP2, NIP5;1, NIT1, NIT4, NOF1, NOI, NOV, NPC2, NPC5, NPGR2, NPH4, NPQ6, NPQ7,
NPR3, NPR4, NRAMP1, NRAMP3, NRAMP4, NRP1, NRP2, NRPA2, NRPB6B, NRT1.8, NRT1.9, NRT2.6, NSH3, NSL1, NSP1, NTF2A, NTF2B, NTL8, NTMC2T6.2, NTRA, NTT, NUA, NUDT11, NUDT17, NUDT18,
NUDT20, NUDT21, NUDT8, NUDX27, NYE1, OASA2, OBE2, OCT2, OCT4, OCT5, OEP16-3, OEP37, OEP7, OFP15, OFP17, OFP18, OFP2, OFP3, OFP8, OFP9, OHP2, OLI2, OMT1, OPS, OPT8,
OPT9, ORC3, ORG1, ORP1A, ORP1B, ORP3B, ORP3C, ORP4B, ORTHL, OSM34, OTP85, OVA2, OVA6, OXA1, OXP1, OXS3, OZF2, OZS1, P4H5, P5CS1, P5CS2, PAA2, PAB1, PAB3, PAB4,
PAB7, PAC1, PAD4, PAF2, PAH2, PAI2, PAL1, PAL4, PAM68, PANK2, PAO2, PAO4, PAP11, PAP15, PAP18, PAP20, PAP25, PAP3, PAP85, PAPS3, PAR2, PAT2, PATL1, PBB1, PBB2,
PBC1, PBE1, PBP1, pBRP2, PC1, PCK2, PCME, PCR1, PCR2, PD1, PDE135, PDE312, PDE334, PDE345, PDF1.2, PDF1.2b, PDF1.2c, PDF1.3, PDF1.4, PDF1A, PDH-E1 ALPHA, PDH-E1 BETA, PDIL1-4, PDIL1-5, PDIL5-3,
PDK, PDLP3, PDLP6, PEN1, PEN2, PEN3, PEPC1, PEPR2, PER4, PER64, PERK10, PERK12, PES1, PETC, PEX11B, PEX11D, PEX13, PEX7, PFA-DSP2, PFA-DSP3, PFK6, PFT1, PG2, PGAZAT, PGIP1,
PGIP2, PGL1, PGL2, PGL5, PGLCT, PGLP2, PGM3, PGP10, PGR5, PGSIP5, PHB1, PHF1, PHO2, PHOS34, Phox1, PHS1, PHT1;3, PHT1;9, PHT4;1, PHT4;3, PHT4;5, PHYA, PHYLLO, PI, PI4K GAMMA 4,
PI4K GAMMA 7, PIA1, PID2, PIF3, PIF4, PIFI, PIL5, PIL6, PIN5, PIN6, PIN7, PIP1;5, PIP1A, PIP1B, PIP1C, PIP2A, PIP2B, PIR121, PIRL3, PIRL4, PIRL5, PIRL9, PIS1, PKR2, PKS1,
PKS4, PKT3, PLA2-BETA, PLAT3, PLC1, PLC2, PLC5, PLDALPHA1, PLDALPHA3, PLDDELTA, PLDGAMMA1, PLDP1, PLIM2a, PLIM2b, PLL5, PLP1, PLP3a, PLP8, PLPB, PLT1, PMAT1, PMDH2, PME1, PME2, PMEAMT,
PMEI1, PMEPCRA, PMI2, PMP22, PMR6, PMT1, PMT6, PNC2, PNG1, PnsB3, PnsB5, PnsL1, PnsL4, POLD3, POP4, POR, PORA, PORB, PP2-A1, PP2-A11, PP2-A12, PP2-A13, PP2-A2, PP2-A3, PP2-B1,
PP2-B10, PP2-B12, PP2-B15, PP2-B5, PP2C74, PPa4, PPa6, PPC2, PPCK1, PPCK2, PPD6, PPI2, PPOX, PPR2, PPR40, PPT1, PPT2, PR4, PRA1.A1, PRA1.B2, PRA1.E, PRA1.F1, PRA1.F4, PRA1.G2, PRA1.H,
PRAF1, PRE1, PRF4, PRF5, PrfB3, PRH75, PRIN2, PRK, PROPEP3, PROPEP5, PRORP1, PRORP3, ProT3, PRP3, PRP40A, PRP40B, PRR1, PRR5, PRX52, PRXCB, PS2, PSAD-1, PSAD-2, PSAE-1, PSAH2,
PSAK, PSAL, PSAN, PSAO, PSB27, PSB28, PSBO1, PSBO2, PSBQ-2, PSBQA, PSBTN, PSBW, PSBX, PSBY, PSD, PSD2, PSF1, PSK6, PSRP2, PSRP3/1, PSRP4, PSRP5, PSS1, PTAC13, PTAC16,
PTAC5, PTB3, PTF1, PTL, PTR1, PTR2, PTR5, PTR6, PUB13, PUB14, PUB18, PUB22, PUB23, PUB39, PUB4, PUB43, PUB49, PUB9, PUCHI, PUM15, PUM16, PUM23, PUM24, PUM25, PUP1,
PUP14, PUP16, PUP18, PUP2, PUP3, PUP4, PUP5, PUP6, PUT4, PUX2, PXN, PYD1, PYK10, PYL1, PYL10, PYL5, PYL7, PYR4, QQS, QRT1, QSOX1, QSOX2, QUA3, QUL2, QWRF4,
RAB7A, RAB8, RAB8C, RABA1c, RABA1d, RABA2D, RABA4C, RABA5E, RABA6a, RABG3E, RABH1e, RAC10, RAC2, RAD23D, RAD5, RALF1, RALFL11, RALFL12, RALFL13, RALFL14, RALFL20, RALFL25, RALFL29, RALFL3, RALFL30,
RALFL32, RALFL4, RANGAP2, RAP, RAP2.10, RAP2.2, RAP2.6, RAP74, RAT5, RAV1, RAV2, RBCS1A, RBCS2B, RBCS3B, RbcX1, RBK2, RBL, RBL1, RBOHB, RBOHD, RBP1, RCA, RCAR1, RCD1, RCE1,
RCI2A, RCY1, RD19, RD20, RD21A, RD26, RD28, RDM4, RECQL2, REF4, REN1, REP, RER1B, REV, REV3, RFC3, RFI2, RGE1, RGF5, RGL2, RGLG2, RGLG3, RGP1, RGP4, RGTA1,
RGXT1, RHA3B, RHB1A, RHC2A, RHD3, RHD4, RHS17, RHS18, RHS8, RIC1, RIC2, RIC3, RIC5, RIK, RIN4, RK3, RKD1, RKD2, RKD4, RKF3, RL2, RL5, RLK, RLK4, RLK902,
RLM1, RLP20, RLP27, RLP39, RLP4, RLP45, RLP5, RLP9, RMA1, RMA2, RMA3, RMF, RMV1, RNR1, RNS1, ROC3, ROC5, ROC7, ROL5, ROP2, ROPGAP3, ROPGEF11, ROPGEF6, ROPGEF9, ROT4,
ROXY1, ROXY2, RP1, RPA2, RPB5C, RPB5D, RPI2, RPK2, RPL12-A, RPL12-B, RPL15, RPL24, RPL27, RPL3B, RPL4, RPL5B, RPP13, RPP27, RPS19, RPS5B, RPT2, RPT6A, RR10, RR14, RR17,
RR19, RR20, RR21, RR24, RR3, RRA2, RRA3, RRG, RS2Z33, RSH2, RSH3, RSR4, RST1, RSZ21, RTFL1, RTFL10, RTFL12, RTFL14, RTFL15, RTFL18, RTFL19, RTFL21, RTL1, RTM1, RTNLB3,
RTV1, RUB3, RUG1, RUG3, RUP1, RVE1, RVE2, RWA2, SAB, SAC3A, SAC52, SAF1, SAL1, SAMC2, SAMTL, SAPX, SAR1, SARK, SAT32, SAUR22, SAUR23, SBH1, SBP1, SBP3, SBT1.3,
SBT3.5, SBT4.13, SBTI1.1, SC3, SCAMP2, SCL1, SCL13, SCL21, SCO1, SCPL13, scpl2, SCPL27, scpl29, scpl30, scpl33, scpl38, scpl41, SCPL45, scpl47, scpl48, SCPL51, SCRL10, SCRL12, SCRL14, SCRL15,
SCRL16, SCRL20, SCRL24, SCRL26, SCRL27, SCRL4, SCRL5, SCRL6, SCRL7, SCRL8, SCRL9, SCRM2, SD2-5, SDC, SDE3, SDE5, SDG2, SDG20, SDG37, SDG4, SDH4, SDH7, SDHAF2, SDIR1, SDR2,
SDS, SE, SEC1B, SEC8, SEN1, SEOa, SEOR1, SEP2, SEP4, SERAT2;1, SERK1, SERK5, SESA1, SESA5, SEX1, SEX4, SFR2, SGP2, SGR9, SGS3, SHA, SHA1, SHH2, SHL1, SHM4,
SHN3, SHT, SIC, SIG4, SIGF, SIM, SIP1, SIS, SIZ1, SK1, SK12, SK14, SK2, SKD1, SKdZeta, SKIP1, SKIP2, SKIP5, SKP2B, SKS1, sks17, sks5, sks8, SKU5, SLAH2,
SLK1, SLO1, SLP2, SLT1, SLY1, SmD3, SMG7, SMP1, SMT2, SMU2, SNAP30, SNAP33, SNC1, SNC4, SNG1, SNL2, SNL3, SNL4, SNL5, SNOR105, SNOR108, SNRK2-8, SNRK2.1, SNRK2.10, SNRK2.5,
SNRK2.7, SNX1, SOL1, SOM, SOS4, SOS5, SOT7, SOUL-1, SP1L3, SP1L4, SP1L5, SPA2, SPC98, SPDS3, SPL14, SPL15, SPP1, SPP2, SPS1F, SPX1, SQE6, SQP1, SQS2, SR1, SRC2,
SRF6, SRG3, SRO1, SRO2, SRP3, SRS5, SRT1, SS2, SS3, SSL2, SSP, SSR16, STI, STP1, STP14, STP2, STP4, STP6, STP9, STS, STY1, STY2, STY46, STY8, SUC1,
SUC2, SUC9, SUE4, SULTR2;1, SULTR3;5, SULTR4;1, SULTR4;2, SUP, SUS1, SUS5, SUS6, SUV2, SUVH1, SUVH2, SUVH3, SUVH5, SUVH7, SUVR5, SVB, SVL1, SVL2, SVR1, SVR7, SWEET16, SWEET17,
SWEET2, SWEET8, SWEETIE, SWI1, SWN, SYP112, SYP122, SYP131, SYP23, SYP72, TADA, TAF11, TAF12, TAF5, TAFII15, TAG1, TAPX, TAR1, TAS1B, TAS3, TAS3b, TASIR-ARF, TAT3, TAT7, TBL12,
TBL14, TBL19, TBL2, TBL20, TBL36, TBL4, TBL41, TBL43, TBL5, TBL6, TBL7, TBL8, TBP1, TBP2, TCH2, TCH4, TCL2, TCP16, TCP17, TDP1, TDT, TED4, TES, TET15, TET3,
TET4, TET5, TET8, TFIIB, TFL2, TGA1, TGA9, TGG1, TH8, THA2, THE1, THFS, THIC, THM1, THY-1, THY-2, TI2, Tic22-III, Tic22-IV, Tic32-IVa, TIM10, TIM17-1, TIM9, TINY2, TIP2;2,
TIP2;3, TIP5;1, TKI1, TKL, TLP-3, TLP1, TLP10, TLP11, TLP18.3, TLP3, TLP7, TLP8, TLP9, TMK1, TO1, TOC159, TOM1, TOM20-3, TOM7-2, TOP1ALPHA, TOPP3, TPP, TPP2, TPPH, TPR12,
TPS02, TPS10, TPS13, TPS2, TPS21, TPS4, TPS8, TPS9, TPX1, TPX2, TRA2, TRANS11, TRB2, TRFL10, TRI, TRM10, TRM18, TRM19, TRM3, TRM8, TRN2, TRO, TRP1, TRX5, TRXF2,
TRZ4, TS1, TSA1, TSB1, TSC10B, TSD2, TSM1, TT5, TTG1, TTL3, TUA3, TUB4, TUB6, TUB8, Tudor1, TZP, U12, U4.2, U6-29, UBA1A, UBC22, UBC25, UBC27, UBC34, UBC5,
UBC6, UBC8, UBL5, UBP1, UBP16, UBP18, UBP19, UBP1A, UBP21, UBP22, UBP27, UBP3, UBQ1, UBQ10, UBQ3, UBQ8, UCC1, UCC2, UCH3, UCN, UGD1, UGD2, UGE1, UGE2, UGE3,
UGLYAH, UGT71B6, UGT71D1, UGT73D1, UGT74D1, UGT74E2, UGT76B1, UGT76E12, UGT80B1, UGT84A1, UGT85A1, UGT85A2, UGT85A5, UK/UPRT1, UKL3, ULT1, UMAMIT10, UMAMIT11, UMAMIT13, UMAMIT16-psi, UMAMIT19, UMAMIT20, UMAMIT22, UMAMIT23, UMAMIT26,
UMAMIT32, UMAMIT33, UMAMIT35, UMAMIT36, UMAMIT41, UMAMIT42, UMAMIT43-psi, UMAMIT46, UMAMIT6, UMAMIT7, UNE1, UNE18, UNE2, UPB1, UPF3, UPL5, UPS5, URH1, URO, USPL1, UTR1, UTR5, UTR6, UVH3, UVR8,
VAB3, VAMP713, VAMP725, VAMP727, VATG3, VDAC1, VEL1, VFB3, VGDH1, VGDH2, VGT1, VIIIB, VIK, VIM1, VIP1, VIP5, VLN1, VLN2, VLN4, VOZ2, VPS2.2, VPS28-2, VPS9A, VRN2, VSP1,
VSP2, VSR1, VSR3, VSR6, VTC2, VTE1, VTE5, WAV2, WDL1, WES1, WHY1, WIH1, WIH2, WIN1, WIN2, WIP3, WLIM1, WLIM2b, WNK2, WNK4, WNK7, WNK9, WOX11, WOX5, WOX7,
WPP2, WRKY10, WRKY13, WRKY14, WRKY18, WRKY20, WRKY22, WRKY30, WRKY31, WRKY32, WRKY35, WRKY36, WRKY39, WRKY4, WRKY42, WRKY46, WRKY49, WRKY50, WRKY51, WRKY53, WRKY6, WRKY61, WRKY62, WRKY65, WRKY69,
WRKY70, WRKY75, WSIP2, XCP2, XDH2, XEG113, XERICO, XERO1, XID, XIH, XK-1, XK-2, XLG3, XND1, XPL1, XRCC4, XRI1, XRN2, XRN3, XRN4, XTH1, XTH18, XTH2, XTH20, XTH21,
XTH29, XTH3, XTH30, XTH31, XTH4, XTH7, XXT4, XYL1, XYP2, Y14, YAB2, YAB3, YCF37, YLS8, YSL2, YSL5, YSL8, YUC10, YUC2, YUC5, YUC6, YY1, ZAR1, ZAT7, ZCF125,
ZF14, ZF2, ZFHD1, ZFN2, ZFP1, ZFP10, ZFP2, ZFP4, ZFP5, ZFP6, ZFP8, ZIF1, ZIP1, ZIP10, ZIP8, ZML1, ZPR1, ZW18, ZW2, ZWI

Regulon: AT5G56840 binding targets
Family: MYBrelated
Product: myb-like transcription factor family protein
GEO sample: GSM1925498
